# Abdominal pain

Organism: Homo sapiens
Source: Enrichr library PheWeb 2019
Set type: genes mapped to variants associated with a trait
Resource: http://pheweb.sph.umich.edu/

Genes (31):
- ABCA1 (ATP binding cassette subfamily A member 1)
- AC099552.4
- ADGRB3 (adhesion G protein-coupled receptor B3)
- ANO4 (anoctamin 4)
- ART5 (ADP-ribosyltransferase 5)
- CBFA2T2 (CBFA2/RUNX1 partner transcriptional co-repressor 2)
- DCAF12 (DDB1 and CUL4 associated factor 12)
- DMAC1 (distal membrane arm assembly component 1)
- E2F1 (E2F transcription factor 1)
- ENTREP1 (endosomal transmembrane epsin interactor 1)
- GPCPD1 (glycerophosphocholine phosphodiesterase 1)
- GRID1 (glutamate ionotropic receptor delta type subunit 1)
- IGLV2-33 (immunoglobulin lambda variable 2-33 (non-functional))
- IPO11 (importin 11)
- MEF2A (myocyte enhancer factor 2A)
- MS4A10 (membrane spanning 4-domains A10)
- NELL1 (neural EGFL like 1)
- NLGN4X (neuroligin 4 X-linked)
- NUDT12 (nudix hydrolase 12)
- PLCB1 (phospholipase C beta 1)
- ROBO1 (roundabout guidance receptor 1)
- RTN1 (reticulon 1)
- TACC2 (transforming acidic coiled-coil containing protein 2)
- TBC1D22A (TBC1 domain family member 22A)
- TMEM38B (transmembrane protein 38B)
- ZKSCAN8 (zinc finger with KRAB and SCAN domains 8)
- ZNF165 (zinc finger protein 165)
- ZNF341 (zinc finger protein 341)
- ZNF592 (zinc finger protein 592)
- ZSCAN16 (zinc finger and SCAN domain containing 16)
- ZSCAN9 (zinc finger and SCAN domain containing 9)
